microRNA set: luteinizing hormone receptor activity (GO:0004964)
Species: Homo sapiens
Database: miEAA, GO Annotations indirect mature

microRNAs (2):
hsa-miR-148b-3p, hsa-miR-513a-3p
